Organism: Homo sapiens
Source: Gene Ontology annotations
Aspect: molecular function
Evidence codes: EXP inferred from experiment; IBA biological aspect of ancestor; IDA direct assay; IEA electronic annotation; IEP expression pattern; IMP mutant phenotype; IPI physical interaction; ISS sequence or structural similarity

Genes annotated directly (265):
- ABCB1: enables, IPI with NEDD4 (occurs in brain blood vessel; occurs in capillary; occurs in membrane) PMID:26006083
- ABI2: enables, IPI with TRIM32 PMID:18632609
- ACTG1: enables, IPI with PRKN PMID:21753002
- ACVR1B: enables, IPI with SMURF1 PMID:16720724
- AICDA: enables, IPI with RNF126 PMID:23277564
- AMBRA1: enables, IPI with PRKN PMID:21753002
- ANKRA2 (ankyrin repeat family A member 2): enables, IDA PMID:25752541
- APBB1: enables, IPI with UniProtKB:M0R5D6 PMID:25342469; IPI with UniProtKB:Q9D074 PMID:25342469
- APC: enables, IDA PMID:18076571
- ARIH1: enables, IPI with UBE2L3 PMID:11278816; IPI with UBE2L3 PMID:21532592
- ARRB1: enables, IPI with MDM2 PMID:15878855
- ARRB2: enables, IPI with MDM2 PMID:15878855
- ARRDC1: enables, IPI with WWP2 PMID:22315426
- ASB4: enables, ISS
- ATP6V0C: enables, IPI with RNF182 PMID:18298843
- ATXN3: enables, IPI with PRKN PMID:24063750; IPI with SYVN1 PMID:24068323; ISS; IEA
- AUP1: enables, IPI with RNF139 PMID:23223569; IPI with AMFR PMID:23223569
- AXIN1: enables, IPI with RNF111 (part of positive regulation of transforming growth factor beta receptor signaling pathway) PMID:16601693; IPI with RNF146 PMID:21478859; IBA; IEA
- AXIN2: enables, IPI with RNF146 PMID:21478859; IBA; IEA
- BAG1: enables, IPI with STUB1 PMID:16207813
- BAG4: enables, IPI with PRKN PMID:24270810
- BAG5: enables, IPI with PRKN PMID:24270810; IEA; ISS PMID:15603737
- BAG6: enables, IPI with SYVN1 PMID:21636303; IPI with AMFR PMID:21636303; IPI with RNF126 PMID:24981174
- BCL10: enables, IPI with BIRC3 PMID:16395405
- BCL2: enables, IPI with PRKN PMID:20889974
- BECN1: enables, IPI with TRIM49 PMID:25127057; IPI with TRIM22 PMID:25127057; IEA
- BLZF1: enables, IPI with RNF146 PMID:21478859
- BRCA1: enables, IPI with UBE2K PMID:17873885
- CACYBP: enables, IEA; IBA
- CALR: enables, IPI with TRIM21 PMID:8666824
- CAMLG: enables, IPI with RNF122 PMID:20553626
- CASC3: enables, IPI with RNF146 PMID:21478859
- CASP10: enables, IPI with RFFL PMID:15069192
- CASP8 (caspase 8): enables, IPI with RFFL PMID:15069192
- CBS: enables, IPI with UBE2I PMID:17087506
- CCDC50: enables, IPI with UniProtKB:Q91YL2 PMID:23418353; IBA
- CCT2: enables, IPI with PRKN PMID:21753002
- CD40: enables, IPI with TRIM37 PMID:11279055; IPI with TRAF2 PMID:11279055
- CDKN1A: enables, IPI with RNF126 PMID:23026136
- CDKN1B: enables, EXP PMID:16209941
- CHEK2 (checkpoint kinase 2): enables, IPI with RNF8 PMID:22266820
- CKB: enables, IPI with PRKN PMID:19725078
- CLU: enables, IDA PMID:20068069
- CTNNB1: enables, EXP (has input BTRC) PMID:12820959
- CUL1: enables, IDA (part of SCF-dependent proteasomal ubiquitin-dependent protein catabolic process; occurs in cytoplasm; directly negatively regulates RNA binding) PMID:11961546; IEA; IBA
- CUL2: enables, IDA PMID:17636018; IEA; IBA
- CUL3: enables, IPI with RBX1 PMID:14528312; IEA; IBA
- CUL4A: enables, IDA (part of positive regulation of protein catabolic process; occurs in nucleus; directly positively regulates ubiquitin protein ligase activity) PMID:11027288; IDA (part of positive regulation of protein catabolic process; directly positively regulates ubiquitin protein ligase activity) PMID:20870715; IDA (part of positive regulation of protein catabolic process; has input RBX1; directly positively regulates ubiquitin protein ligase activity) PMID:20870715; IEA; 1 more
- CUL4B: enables, IEA; IBA
- CUL5: enables, IDA PMID:17636018; IEA; IBA
- CXCR4: enables, IPI with ITCH PMID:19116316
- DAXX: enables, IPI with MDM2 PMID:16845383
- DAZAP2: enables, IPI with SIAH1 PMID:33591310
- DBT: enables, IPI with PRKN PMID:19725078
- DERL1: enables, IPI with RNF185 PMID:24019521; IPI with RNF5 PMID:24019521
- DET1: enables, IMP (has input COP1) PMID:14739464; IBA
- DIO2: enables, IPI with MARCHF6 PMID:19651899
- DNAJA1: enables, IPI with PRKN PMID:12150907
- DNAJB2: enables, IPI with PRKN PMID:20889486
- DNM1L: enables, IPI with MARCHF5 PMID:16874301; IPI with MUL1 PMID:19407830
- DTX1: enables, IPI with ITCH PMID:17028573
- EGFR: enables, IPI with UniProtKB:Q91YL2 PMID:23418353; IPI with UniProtKB:Q9D0C1 PMID:23418353
- EGR2: enables, IPI with WWP2 PMID:19651900
- EIF4E2: enables, IPI with ARIH1 PMID:14623119
- ELOB: enables, IDA PMID:17636018
- ERBB3: enables, IPI with RNF41 PMID:27353365
- ERLIN2: enables, IPI with RNF185 PMID:24019521; IPI with RNF5 PMID:24019521; IEA
- FAF1: enables, IDA PMID:18775313
- FAF2: enables, IDA PMID:18775313
- FANCL: enables, IPI with UBE2T PMID:16916645; IPI with UBE2T PMID:17938197; IPI with UBE2W PMID:19111657; IPI with UBE2T PMID:19111657
- FATE1: enables, IDA PMID:26567849; IBA
- FBXO7: enables, IPI with BIRC2 (occurs in nucleus; occurs in cytoplasm) PMID:16510124
- FBXW7: enables, IPI with PRKN (occurs in frontal cortex) PMID:12628165; IPI with UniProtKB:Q9WVS6 (occurs in frontal cortex) PMID:12628165
- FHIT: enables, IPI with MDM2 PMID:15313915; IBA
- FOXO1: enables, IPI with ATG7 PMID:20543840
- FZD4: enables, IPI with ZNRF3 PMID:22575959
- FZD5: enables, IPI with ZNRF3 PMID:22575959
- FZD6: enables, IPI with ZNRF3 PMID:22575959
- FZD8: enables, IPI with ZNRF3 PMID:22575959
- GABARAP: enables, IPI with TRIM16 PMID:25127057; IPI with TRIM49 PMID:25127057; IPI with TRIM22 PMID:25127057; IPI with TRIM55 PMID:25127057; 4 more
- GABARAPL1: enables, IPI with TRIM5 PMID:25127057; IBA; IEA
- GABARAPL2: enables, IPI with TRIM5 PMID:25127057; IBA; IEA
- GABARAPL3: enables, IBA; IEA
- GGN: enables, IBA; IEA
- GLMN: enables, IDA PMID:22405651
- GPI: enables, IPI with AMFR PMID:24810856
- GPR37 (G protein-coupled receptor 37): enables, IPI with PRKN (occurs in brain) PMID:11439185; IPI with PRKN PMID:12150907; IPI with STUB1 PMID:12150907; IPI with SYVN1 PMID:17059562
- GSK3B: enables, IPI with UBR5 PMID:21118991
- HAPSTR1 (HUWE1 associated protein modifying stress responses): enables, IPI with HUWE1 PMID:35776542
- HAPSTR2: enables, IPI with HUWE1 PMID:36631436
- HDAC6: enables, IPI with PRKN PMID:21753002
- HERC2: enables, IPI with RNF8 PMID:22508508
- HIF1A: enables, IPI with VHL PMID:11641274; EXP (has input VHL) PMID:12004076; EXP (has input VHL) PMID:12050673; IPI with VHL PMID:12050673
- HLTF: enables, IDA PMID:25023518
- HM13 (histocompatibility minor 13): enables, IPI with RNF139 PMID:25239945
- HSP90AA1: enables, IPI with STUB1 PMID:16207813; IEA
- HSP90AB1: enables, IPI with STUB1 PMID:16207813; IEA
- HSPA1A: enables, IPI with PRKN PMID:12150907; IPI with PRKN PMID:15603737; IEA
- HSPA1B: enables, IPI with PRKN PMID:12150907; IPI with PRKN PMID:15603737; IEA
- HSPA1L: enables, IPI with PRKN PMID:24270810; IEA
- HSPA5: enables, IPI with TRIM21 PMID:8666824
- HSPA8: enables, IPI with PRKN PMID:12150907; IPI with STUB1 PMID:16207813; EXP (has input STUB1) PMID:23865999; IEA
- HSPA9: enables, IPI with PRKN PMID:19725078; IPI with PRKN PMID:21753002
- HSPBP1: enables, IPI with STUB1 PMID:16207813
- HSPD1: enables, IPI with PRKN PMID:19725078; IPI with PRKN PMID:21753002
- IKBKE: enables, IPI with TRIM6 (occurs in dendritic cell, human; part of response to lipopolysaccharide; occurs in dendritic cell, human; part of response to virus; occurs in dendritic cell, human) PMID:24882218; IEA
- IKBKG: enables, IPI with PRKN PMID:23453807
- JAG1: enables, EXP (has input MIB1) PMID:25747658; IMP (has input MIB1) PMID:25747658; IPI with MIB1 PMID:25747658
- JAK1: enables, IPI with TRIM6 (occurs in dendritic cell, human; part of response to lipopolysaccharide; occurs in dendritic cell, human; part of response to virus; occurs in dendritic cell, human) PMID:24882218
- JKAMP: enables, IPI with RNF5 PMID:19269966; IBA
- JUN: enables, IPI with RBX1 PMID:14739464
- KCNH2: enables, IPI with NEDD4L PMID:21463633
- KCNQ1: enables, IPI with WWP2 PMID:17289006; IPI with NEDD4 PMID:17289006; IPI with NEDD4L PMID:17289006
- KDM4A: enables, IPI with RNF8 PMID:22373579; IPI with RNF168 PMID:22373579
- LAPTM4B: enables, IPI with NEDD4 PMID:25588945
- LAPTM5: enables, IPI with NEDD4 PMID:17116753; IPI with ITCH PMID:22009753
- LIMK1: enables, IPI with PRKN PMID:17512523; IPI with STUB1 PMID:17512523
- LRPPRC: enables, IPI with PRKN PMID:19725078
- LTBR: enables, IPI with TRIM37 PMID:11279055; IPI with TRAF2 PMID:11279055; IBA
- MAGEA2: enables, IDA PMID:20864041
- MAGEC2: enables, IDA PMID:20864041
- MAP1LC3A: enables, IPI with TRIM49 PMID:25127057; IPI with TRIM22 PMID:25127057; IPI with TRIM55 PMID:25127057; IPI with TRIM5 PMID:25127057; 3 more
- MAP1LC3B (microtubule associated protein 1 light chain 3 beta): enables, IPI with TRIM5 PMID:25127057; IBA; IEA
- MAP1LC3B2 (microtubule associated protein 1 light chain 3 beta 2): enables, IBA; IEA
- MAP1LC3C: enables, IPI with TRIM5 PMID:25127057; IBA; IEA
- MC1R: enables, IPI with MGRN1 PMID:19737927
- MC4R: enables, IPI with MGRN1 PMID:19737927
- MDM2: enables, IPI with RFFL PMID:18382127; IPI with RNF34 PMID:18382127; IPI with MARCHF7 PMID:29295817
- MFHAS1: enables, IPI with PJA2 PMID:28471450
- MFN2: enables, IPI with MARCHF5 PMID:16936636
- MID1: enables, IPI with UniProtKB:Q61249 PMID:17438131
- MOAP1: enables, IPI with TRIM39 PMID:19100260
- MUL1: enables, IPI with UBE2I PMID:19407830
- NAE1: enables, IPI with TRIP12 PMID:18627766
- NDUFS2: enables, IPI with PRKN PMID:19725078
- NEDD8: enables, IPI with UBE2M PMID:15694336
- NEK6: enables, IPI with RBBP6 PMID:20873783
- NFE2L2: enables, IEP (has input KEAP1) PMID:16888629; IPI with UniProtKB:Q9Z2X8 PMID:24366543
- NFKBIA: enables, IPI with BTRC PMID:9859996
- NGFR: enables, IPI with TRIM37 PMID:11279055; IPI with TRAF2 PMID:11279055
- NKD2: enables, IPI with UniProtKB:Q9QZR0 PMID:18757723
- NLK: enables, IPI with RNF138 PMID:16714285
- OTUB1: enables, IPI with UBE2N PMID:20725033
- PA2G4: enables, IPI with RNF20 PMID:19037095
- PACRG: enables, IPI with PRKN PMID:14532270; IEA
- PATZ1: enables, IPI with RNF4 PMID:10713105
- PCBP2: enables, IPI with RNF135 PMID:19881509; IPI with ITCH PMID:19881509
- PER1: enables, IPI with FBXW11 PMID:15917222; IPI with BTRC PMID:15917222
- PIAS4: enables, IPI with TRIM32 PMID:16816390; IEA
- PINK1: enables, IPI with PRKN PMID:20798600; IEA
- PML (PML nuclear body scaffold): enables, IPI with MDM2 PMID:12915590
- POLR2A: enables, IPI with NEDD4 PMID:17996703
- POU5F1 (POU class 5 homeobox 1): enables, IPI with WWP2 PMID:19274063
- PPARGC1A: enables, IPI with RNF34 PMID:22064484
- PRDX6: enables, IPI with PRKN PMID:19725078
- PRKAR1A: enables, IDA PMID:21423175
- PRKAR2A (protein kinase cAMP-dependent type II regulatory subunit alpha): enables, IDA PMID:21423175
- PRKAR2B (protein kinase cAMP-dependent type II regulatory subunit beta): enables, IDA PMID:21423175
- PRKN: enables, IPI with STUB1 PMID:12150907; IPI with UBE2L3 PMID:21532592; IPI with RNF31 PMID:23453807; IMP PMID:24751536
- PRR5L: enables, IPI with RFFL PMID:22609986
- PSMA3: enables, IPI with STUB1 PMID:16207813
- PSMD1: enables, IPI with STUB1 PMID:16207813
- PTPN22: enables, IPI with TRAF3 (occurs in myeloid dendritic cell) PMID:23871208
- PYHIN1: enables, IPI with MDM2 PMID:16479015
- RAD18: enables, IPI with UBE2A PMID:10908344; IPI with UBE2B PMID:10908344; IPI with UBE2B PMID:18363965
- RALA: enables, IPI with USP33 PMID:24056301; IPI with RNF41 PMID:24056301
- RALB: enables, IPI with USP33 PMID:24056301; IPI with RNF41 PMID:24056301
- RB1: enables, IPI with RNF40 PMID:10944455
- RBX1: enables, IDA PMID:17636018; IDA (part of proteasome-mediated ubiquitin-dependent protein catabolic process; part of cellular response to amino acid stimulus; part of positive regulation of TORC1 signaling; has input DEPDC5; directly negatively regulates small GTPase binding) PMID:29769719
- RELA: enables, IPI with RNF25 PMID:12748188
- RFFL: enables, IPI with MDM2 PMID:18382127; IEA
- RHOBTB3: enables, IBA
- RIGI: enables, IPI with TRIM25 PMID:23950712; IPI with RNF135 PMID:23950712; IPI with RNF125 PMID:26471729; IPI with RNF135 PMID:31006531
- RIPK1: enables, IPI with RFFL PMID:18450452
- RNF186: enables, IDA (occurs in endoplasmic reticulum; has input BNIP1; directly positively regulates calcium-induced calcium release activity) PMID:23896122
- RNF20: enables, IPI with RNF40 PMID:16307923
- RNF31: enables, IPI with PRKN PMID:23453807
- RNF34: enables, IPI with MDM2 PMID:18382127; IEA
- RNF40: enables, IPI with RNF20 PMID:16307923
- RNF8: enables, IPI with UBE2N PMID:22266820
- RPA2: enables, IPI with RFWD3 PMID:21504906
- RPL11 (ribosomal protein L11): enables, IPI with MDM2 PMID:18560357
- RPL23: enables, IPI with MDM2 PMID:15314173
- RPL5: enables, IPI with MDM2 PMID:18560357
- RRAGA: enables, IPI with RNF152 PMID:25936802
- RTN4: enables, IPI with RNF41 PMID:27353365
- SCAMP3: enables, IPI with UniProtKB:Q91YL2 PMID:23418353
- SCN5A: enables, IPI with NEDD4L PMID:15217910; IEA
- SHPRH: enables, IDA PMID:25023518
- SKI: enables, IPI with UniProtKB:Q99ML9 PMID:17510063
- SLC25A5: enables, IPI with PRKN PMID:19725078
- SLC67A1: enables, IPI with RNF167 PMID:16314844
- SLF1 (SMC5/6 complex localization factor 1): enables, IPI with RAD18 PMID:25931565; IEA
- SLF2: enables, IPI with RAD18 PMID:25931565
- SMAD1: enables, IPI with SMURF1 PMID:11278251
- SMAD2: enables, IPI with SMURF2 PMID:19122240
- SMAD3: enables, IPI with SMURF1 PMID:11278251; IPI with STUB1 PMID:15781469; IPI with SMURF2 PMID:19122240
- SMAD5: enables, IPI with SMURF1 PMID:11278251
- SMAD6: enables, IPI with SMURF1 PMID:11278251
- SMAD7: enables, IPI with SMURF1 PMID:11278251; IPI with SMURF1 (part of negative regulation of transforming growth factor beta receptor signaling pathway) PMID:12151385; IPI with SMURF1 (part of negative regulation of activin receptor signaling pathway) PMID:16720724
- SMC6: enables, IPI with RAD18 PMID:25931565
- SMG5: enables, IPI with STUB1 PMID:16809764
- SNCAIP: enables, IPI with PRKN PMID:15728840; IBA
- SNX9: enables, IPI with ITCH PMID:20491914
- SPART: enables, IPI with ITCH PMID:19580544; IPI with WWP1 PMID:19580544
- SPOP: enables, IPI with TRAF1 PMID:11279055; IPI with TRAF6 PMID:11279055; IBA
- SPOPL: enables, IBA
- SQSTM1: enables, IPI with TRIM49 PMID:25127057; IPI with TRIM22 PMID:25127057; IPI with TRIM55 PMID:25127057; IPI with TRIM5 PMID:25127057; 3 more
- STUB1: enables, IPI with PRKN PMID:12150907; IEA
- SUMO1: enables, IPI with UniProtKB:O88846 PMID:18408734
- SUMO2: enables, IPI with UniProtKB:O88846 PMID:18408734
- SYT11: enables, IPI with PRKN (occurs in cerebral cortex) PMID:12925569
- TANK: enables, IPI with TRIM37 PMID:11279055
- TCP1: enables, IPI with PRKN PMID:21753002
- TGFBR1: enables, IPI with SMURF1 PMID:12151385
- TMBIM6: enables, IPI with BFAR PMID:21068390
- TNFRSF14: enables, IPI with TRAF2 PMID:11279055
- TNFRSF1B (TNF receptor superfamily member 1B): enables, IPI with TRIM37 PMID:11279055; IPI with TRAF2 PMID:11279055
- TNK2: enables, IPI with NEDD4 PMID:23686771
- TP53: enables, EXP (has input MDM2) PMID:8875929; IPI with MDM2 PMID:8875929; IEA
- TPI1: enables, IPI with PRKN PMID:19725078
- TRAF1: enables, IPI with TRIM37 PMID:11279055; IEA
- TRAF2: enables, IPI with TRIM37 PMID:11279055; IDA PMID:23951545
- TRAF3: enables, IPI with TRIM37 PMID:11279055; IEA
- TRAF4: enables, IPI with TRIM37 PMID:11279055
- TRAF5: enables, IPI with TRIM37 PMID:11279055; IEA
- TRIB1: enables, IEA; ISS PMID:20410507
- TRIB2 (tribbles pseudokinase 2): enables, IEA; ISS PMID:20410507
- TRIB3: enables, IEA; ISS PMID:16794074
- TRIM28 (tripartite motif containing 28): enables, IDA PMID:18082607
- TRIM37: enables, IPI with TRAF2 PMID:11279055; IPI with TRAF1 PMID:11279055; IPI with TRAF6 PMID:11279055; IBA
- TRIOBP (TRIO and F-actin binding protein): enables, IPI with HECTD3 PMID:18194665
- TSG101: enables, IPI with MGRN1 PMID:17229889
- TUBA1B: enables, IPI with PRKN PMID:21753002
- TUBB: enables, IPI with PRKN PMID:21753002
- TXNIP: enables, IPI with ITCH PMID:20068034
- UBE2A: enables, IPI with RAD18 PMID:10908344
- UBE2B: enables, IPI with RAD18 PMID:10908344; IPI with RAD18 PMID:18363965; IEA
- UBE2G1: enables, IPI with PRKN PMID:11439185; IPI with MARCHF6 PMID:15673284
- UBE2J1: enables, IPI with PRKN PMID:11439185; IPI with RNF185 PMID:24019521
- UBE2J2: enables, IPI with RNF185 PMID:24019521
- UBE2K: enables, IPI with UniProtKB:Q1L721 PMID:16714285; IPI with BRCA1 PMID:17873885; IPI with MARCHF7 PMID:18410486
- UBE2L3: enables, IPI with ARIH1 PMID:11278816; IPI with PRKN (occurs in frontal cortex) PMID:12628165; IPI with PRKN PMID:21532592; IPI with ARIH1 PMID:21532592
- UBE2N: enables, IPI with MARCHF7 PMID:18410486
- UBE2T: enables, IPI with FANCL PMID:16916645; IPI with FANCL PMID:17938197; IPI with FANCL PMID:19111657
- UBE2W: enables, IPI with FANCL PMID:19111657; IEA
- UBOX5: enables, IPI with UniProtKB:P68037 PMID:11274149; IBA; IEA
- UBXN1: enables, IDA PMID:18775313
- UBXN7: enables, IDA PMID:18775313
- UCHL1: enables, IPI with PRKN PMID:19725078
- UQCRC1: enables, IPI with PRKN PMID:19725078
- USP13: enables, IPI with SIAH2 PMID:21659512
- USP2: enables, IPI with MDM2 PMID:17290220
- USP25: enables, IPI with SYVN1 PMID:22590560
- VCL (vinculin): enables, IPI with PRKN PMID:19725078
- VCP: enables, IPI with SYVN1 PMID:22590560
- WASHC1: enables, IPI with TRIM27 PMID:23452853
- WFS1: enables, IDA PMID:20160352; IEA
- WRAP53: enables, IPI with RNF8 PMID:25512560; IPI with RNF8 PMID:27715493
- XBP1: enables, IPI with RNF139 PMID:25239945
- XRCC5: enables, IPI with RNF8 PMID:22266820
- YOD1: enables, IPI with SYVN1 PMID:24068323
- YWHAE: enables, IPI with PRKN PMID:19725078
- YWHAZ: enables, IPI with PRKN PMID:19725078
- ZNF675: enables, IPI with TRAF6 PMID:11751921

Genes annotated directly: enables, IEA (26):
STX8 WBP1L BAG2 CUL9 SH3KBP1 CACUL1 PAX6 HSP90AB3P MYOD1 CRK PIAS2 STING1 CUL7 BID LYN NPLOC4 PDLIM2 TOLLIP PIAS1 UBASH3B ERLIN1 GRIK2 BOK MAP3K7 PER3
PARP1

Complexes and other annotated entities (3):
- 20S proteasome complex: enables, IDA PMID:34702852
- 3M complex: enables, IDA PMID:31343991
- BAT3 complex: enables, IPI with AMFR PMID:21636303

GO term: ubiquitin protein ligase binding
Binding to a ubiquitin protein ligase enzyme, any of the E3 proteins.
Identifier: GO:0031625
Synonyms: ubiquitin ligase binding
Parent terms: is a ubiquitin-like protein ligase binding
